Pathway: Nitric Oxide Signaling Pathway
Species: Mus musculus
Database: SMPDB, Enrichment Map gene sets
Identifier: SMP0063777
Note: members projected from human orthologs

Genes (10):
- Aldh2 (aldehyde dehydrogenase 2, mitochondrial)
- Dlg4 (discs large MAGUK scaffold protein 4)
- Grin1 (glutamate receptor, ionotropic, NMDA1 (zeta 1))
- Grin2a (glutamate receptor, ionotropic, NMDA2A (epsilon 1))
- Itpr1 (inositol 1,4,5-trisphosphate receptor 1)
- Nos1 (nitric oxide synthase 1, neuronal)
- Ppp3ca (protein phosphatase 3, catalytic subunit, alpha isoform)
- Prkacb (protein kinase, cAMP dependent, catalytic, beta)
- Prkca (protein kinase C, alpha)
- Xdh (xanthine dehydrogenase)
